GO0060527 prostate epithelial cord arborization involved in prostate glandular acinus morphogenesis
Mus musculus, miEAA, miRWalk GO mature

microRNAs (8):
- mmu-miR-15a-5p
- mmu-miR-181a-5p
- mmu-miR-1a-3p
- mmu-miR-324-3p
- mmu-miR-362-5p
- mmu-miR-758-3p
- mmu-miR-7b-5p
- mmu-miR-9-5p
